GO term: creatine biosynthetic process
Species: Macaca mulatta
Database: Gene Ontology annotations
Description: The chemical reactions and pathways resulting in the formation of creatine, N-[amino(imino)methyl]-N-methylglycine. Creatine is formed by a process beginning with amidino group transfer from L-arginine to glycine to form guanidinoacetate, followed by methyl group transfer from S-adenosyl-L-methionine to guanidinoacetate; it is then is phosphorylated to form a pool that stores high energy phosphate for the replenishment of ATP during periods of high, or fluctuating energy demand. In animals, most creatine is transported to and used in muscle.
Identifier: GO:0006601
Synonyms: creatine anabolism; creatine biosynthesis; creatine formation; creatine synthesis
Parent terms: is a creatine metabolic process; is a modified amino acid biosynthetic process; is a monocarboxylic acid biosynthetic process
Aspect: biological process
Evidence codes: IBA biological aspect of ancestor; IEA electronic annotation

Genes annotated directly (2):
- GATM (glycine amidinotransferase): involved in, IEA; IBA
- GAMT (guanidinoacetate N-methyltransferase): involved in, IEA; IBA
